Organism: Homo sapiens
Source: Harmonizome dataset DepMap CRISPR Gene Dependency
Set type: cell line
Association: gene-cell line associations by sensitivity of cell line to gene knockdown
Measurement: relative cell proliferation

Genes (471):
PAX9, FGFR4, FAM47B, HEMK1, ESR1, PDK3, SPDEF, ANKRD33, FGFR2, TALDO1, TMCC1, MRGPRF, GBE1, TPST2, DNASE1L3, KRTAP10-2, SYNGAP1, SEBOX, REG3A, ABI1, PWWP2B, GSX2, CACNA1S, GYS2, PRKG2,
OR5D16, KLK14, ALDH18A1, PLEKHM2, FAM3D, LRIT1, USP22, ANKHD1, KRT7, FMN2, TBX3, ACAN, CCN2, CPT1A, OR6C75, ZDHHC5, TNFRSF11A, PPTC7, PRR23B, TFAP2A, PLSCR4, KRTAP20-2, OR10G2, THEMIS2, FGF4,
KRT74, CTTN, FZD8, OR4M1, OR1L4, CSNK1G1, DIRAS1, IL1R2, RPS6KB2, COL27A1, FXYD3, ERC2, PIK3CB, FGF19, CSRP1, CDH19, RBM47, FSHB, FOXA1, CCER1, OR10H4, CHDH, FASTK, TGM5, ADARB2,
PRPS1, PIK3C2A, CKMT2, PALM3, AKT1, KCND1, SLC29A3, PLEKHA5, OR5L2, PLEKHS1, ASTE1, SIGLEC1, HOPX, RALGPS2, CCL4, LRGUK, TSPAN18, PRR35, KCNQ2, ZC3H7A, ITPRIP, SOCS2, MBNL2, COLQ, AKT2,
ULBP1, OR56A3, RRAGD, GHDC, ITPR3, BCAR3, KCNB2, NUP62CL, GRB7, H3C6, RARA, SLF1, LYN, OR1C1, PTGDR2, MS4A12, OR10H5, OR4K14, CCL23, SCHIP1, DLG5, LIPT1, DPP3, SPSB4, CHAT,
SCN4A, PRELP, TSPAN11, PPARGC1B, ABHD6, GPR25, CLUH, GHITM, PSMA8, RASAL3, CYP1B1, ZAR1, MAP1LC3B2, WASF2, OR1N1, ZNF821, WFDC1, POMGNT2, ROPN1B, CCDC150, SRC, CAV3, PM20D1, CDH23, CADPS,
KRTAP4-6, ZER1, MMP14, SOD3, CDK13, NUDT11, FLRT1, OR51A7, MLNR, TEKT1, PCSK9, ZBED2, KRT73, TESMIN, EDA2R, SUSD4, HDGFL1, SP7, HEYL, NELL2, LTBP2, ANXA10, HLA-G, VASH1, SLC38A4,
NALF2, SLC35D3, LNP1, UPK1B, S1PR4, C1QL4, PTRH1, ZBTB49, MON2, NCOR2, KRT84, FOXE1, OR4K13, ANO1, CYP19A1, PHF3, KRT18, SLC7A3, CDK18, KRT2, BLTP1, SLC9B2, ASPG, RTL8C, ARMCX4,
CD80, FYCO1, DNAJB8, CCT6B, DZIP1L, NEBL, SLC15A3, PLXNA1, MRPL1, AVPR1B, IGFN1, LAMA3, NCR1, C20orf144, CR1L, DDR2, EPC1, RET, MIB1, JAZF1, FAM151A, G6PC2, SLC45A3, STX1A, ARID5A,
TBC1D26, DLEU7, MPST, USF2, NDRG2, CCL18, DISP1, RBM33, SMAD6, XKR4, ADGRL1, CCL3L3, ANXA6, NUAK2, CLPB, SLC18A3, CCDC51, PBOV1, KRT72, GATA3, TMEM54, H1-7, DYSF, CDC25B, TFAP2D,
TF, C5orf47, FCMR, OR9G1, PREX1, PLAU, IMPG1, OCSTAMP, ZNF519, SOWAHD, NLN, ZNF385A, TRIM35, PJA1, ALKAL2, FSTL4, EML3, KDM4C, CRAMP1, TMEM108, FAM170B, PLA2G7, HELZ, PARP15, SKOR2,
GNG4, ENHO, KCND3, JARID2, TOLLIP, NARS2, ZIC3, NTRK3, NEFM, C10orf90, SLC13A2, DRD1, SPANXN5, UPP2, FZD2, DCHS1, RNF14, LAMTOR1, PGAM2, TMEM232, TMEM132E, SLC41A1, CFAP91, FBLN7, FADD,
AMBRA1, TSPAN7, KCNE5, BCL2L10, ACTN2, SYNDIG1L, TMPRSS7, GPR148, ARHGDIB, HCAR1, SLC25A45, ADAMTSL2, NMBR, TIGIT, EPHA5, OR5AC2, FLNB, TMEM170A, ZDHHC22, NDN, GAL, DHRS3, HPRT1, MAP3K7, ALX3,
C10orf53, RNASE7, OR10C1, RHEX, KLK6, APCDD1L, PCDHB13, LRRC18, SYP, PRKD3, ABCC3, CFD, OR6Y1, NAP1L5, ST6GALNAC4, HHATL, ELAVL1, BNIP5, MT3, TMCC3, TPMT, KLHL26, MID1IP1, DHX30, MRGPRD,
OR10W1, HDAC5, CLPX, RREB1, RNF186, CCNI2, MOS, STRA6, XPNPEP1, MCHR2, SMARCC2, MYH6, LYRM9, MRPL13, GCNT1, EEPD1, RTP2, AVPR1A, DDO, PARP14, NOS1, SLC10A4, KSR1, TIMM8A, OR2M5,
SLC16A2, ZNF652, KIT, USP11, MRAS, RECQL, OR5H15, SP9, ZBTB4, COX8C, AHNAK, TNNI1, SAMD4B, LMAN2, OR5K3, VWA8, KLHDC7A, OR2J2, CAPG, KRT6A, TDRD12, GNG13, KIAA1671, KRTAP9-9, KLHDC8A,
SDF4, UXS1, OR13A1, CA1, POU3F3, SALL2, CABP2, SLC6A20, MGST2, CASP8, BPIFB4, MMP21, PILRB, PSME4, DST, MTERF3, KNOP1, MAGEB1, EDN2, GIMAP1, GPR68, MYO1H, DYNC2I2, OTUB1, CTNND2,
NELL1, WDR41, SYT12, MAGEA11, HADHB, PLCD4, ABCB4, LACTB, HERC5, ADRA2A, OR2M2, MARCHF11, NOS2, NOS3, TLX3, ZNF689, MCC, APBA1, KAZN, MOB2, WASL, SYCE1, WBP2NL, KCNQ1, TSTD1,
ABCG8, ITGA7, AJM1, TMEM196, ISLR, GGA2, FCRLA, BOD1L2, MXRA7, SLC43A3, GPATCH3, TPRN, GIT1, GABRA4, IL21R, ZNF710, CLVS1, TTC7A, ZFX, LYZL6, DTNA

Set: MDAMB415
Invasive Breast Carcinoma cell line (Cancer Dependency Map)
Link: https://depmap.org/portal/cell_line/ACH-000876
